Organism: Schizosaccharomyces pombe
Source: PomBase single-locus phenotype annotations (part 6 of 7)

Genes whose perturbation gives this phenotype, continued:
- sap61: sap61delta (deletion, microscopy) PMID:20473289; sap61delta (deletion, microscopy) PMID:23697806
- sap62: sap62delta (deletion, microscopy) PMID:20473289; sap62delta (deletion, microscopy) PMID:23697806
- sar1: sar1delta (deletion, microscopy) PMID:20473289; sar1delta (deletion, microscopy) PMID:23697806; sar1delta (deletion, cell growth assay) PMID:11839792; 1 more
- sbg1: sbg1delta (deletion, microscopy) PMID:20473289; sbg1delta (deletion, microscopy) PMID:23697806
- sbp1: sbp1delta (deletion, microscopy) PMID:20473289; sbp1delta (deletion, microscopy) PMID:23697806; sbp1+ (wild_type, Overexpression, cell growth assay) PMID:10397757
- scj1: scj1delta (deletion, microscopy) PMID:20473289; scj1delta (deletion, microscopy) PMID:23697806
- scl1: scl1delta (deletion, microscopy) PMID:20473289; scl1delta (deletion, microscopy) PMID:23697806
- scm3: scm3delta (deletion, microscopy) PMID:20473289; scm3delta (deletion, microscopy) PMID:23697806; scm3delta (deletion, cell growth assay) PMID:19217403
- scn1: scn1-17 (nucleotide_mutation, Not assayed or wild type, cell growth assay) PMID:7798319; scn1-17 (nucleotide_mutation, Not assayed or wild type, cell growth assay) PMID:15126629
- scn2: scn2-7 (nucleotide_mutation, Not assayed or wild type, cell growth assay) PMID:7798319; scn2-7 (nucleotide_mutation, Not assayed or wild type, cell growth assay) PMID:15126629
- sct1 (glycerol-3-phosphate O-acyltransferase): sct1delta (deletion, microscopy) PMID:20473289; sct1delta (deletion, microscopy) PMID:23697806
- scw1: scw1+ (wild_type, Overexpression, cell growth assay) PMID:12242222
- sda1: sda1delta (deletion, microscopy) PMID:20473289; sda1delta (deletion, microscopy) PMID:23697806
- sdg1: sdg1delta (deletion, microscopy) PMID:20473289; sdg1delta (deletion, microscopy) PMID:23697806
- sds21: sds21+ (wild_type, Overexpression, cell growth assay) PMID:7957097
- sds22: sds22-L153R (amino_acid_mutation, Not assayed or wild type, cell growth assay) PMID:15335873; sds22-181 (unknown, Not assayed or wild type, microscopy) PMID:8978689; sds22-L242R (amino_acid_mutation, Not assayed or wild type, cell growth assay) PMID:15335873; 2 more
- sds23: sds23delta (deletion, cell growth assay) PMID:8978689
- sds3: sds3delta (deletion, microscopy) PMID:20473289; sds3delta (deletion, microscopy) PMID:23697806; sds3delta (deletion, cell growth assay) PMID:17450151
- seb1: seb1-S22D,K25E,K124E (amino_acid_mutation, Not assayed or wild type, cell growth assay) PMID:28367989; seb1delta (deletion, microscopy) PMID:20473289; seb1delta (deletion, microscopy) PMID:23697806; 3 more
- sec1: sec1delta (deletion, microscopy) PMID:20473289; sec1delta (deletion, microscopy) PMID:23697806
- sec10: sec10delta (deletion, microscopy) PMID:20473289; sec10delta (deletion, microscopy) PMID:23697806
- sec11 (signal peptidase subunit Sec11): sec11delta (deletion, microscopy) PMID:20473289; sec11delta (deletion, microscopy) PMID:23697806; sec11delta (deletion, cell growth assay) PMID:12618370
- sec13: sec13delta (deletion, cell growth assay) PMID:11821054
- sec15: sec15delta (deletion, microscopy) PMID:20473289; sec15delta (deletion, microscopy) PMID:23697806
- sec16: sec16delta (deletion, microscopy) PMID:20473289; sec16delta (deletion, microscopy) PMID:23697806
- sec17: sec17delta (deletion, microscopy) PMID:20473289; sec17delta (deletion, microscopy) PMID:23697806
- sec18: sec18delta (deletion, microscopy) PMID:20473289; sec18delta (deletion, microscopy) PMID:23697806
- sec2: sec2delta (deletion, microscopy) PMID:20473289; sec2delta (deletion, microscopy) PMID:23697806
- sec21: sec21delta (deletion, microscopy) PMID:20473289; sec21delta (deletion, microscopy) PMID:23697806
- sec22: sec22delta (deletion, microscopy) PMID:20473289; sec22delta (deletion, microscopy) PMID:23697806
- sec2302: sec2302+ (wild_type, Overexpression, cell growth assay) PMID:21340088
- sec231: sec2301delta (deletion, microscopy) PMID:20473289; sec2301delta (deletion, microscopy) PMID:23697806
- sec24: sec24delta (deletion, microscopy) PMID:20473289; sec24delta (deletion, microscopy) PMID:23697806
- sec26: sec26delta (deletion, microscopy) PMID:20473289; sec26delta (deletion, microscopy) PMID:23697806
- sec27: sec27delta (deletion, microscopy) PMID:20473289; sec27delta (deletion, microscopy) PMID:23697806
- sec3 (exocyst complex subunit Sec3): sec3delta (deletion, microscopy) PMID:20473289; sec3delta (deletion, microscopy) PMID:23697806; sec3delta (deletion, cell growth assay) PMID:22768263; 3 more
- sec31: sec31+ (wild_type, Overexpression, cell growth assay) PMID:21340088; sec31delta (deletion, microscopy) PMID:20473289; sec31delta (deletion, cell growth assay) PMID:11839792; 1 more
- sec39: sec39delta (deletion, microscopy) PMID:20473289; sec39delta (deletion, microscopy) PMID:23697806
- sec5: sec5delta (deletion, microscopy) PMID:20473289; sec5delta (deletion, microscopy) PMID:23697806
- sec59: sec59delta (deletion, microscopy) PMID:20473289; sec59delta (deletion, microscopy) PMID:23697806
- sec6: sec6delta (deletion, microscopy) PMID:20473289; sec6delta (deletion, microscopy) PMID:23697806
- sec61: sec61delta (deletion, microscopy) PMID:20473289; sec61delta (deletion, microscopy) PMID:23697806; sec61delta (deletion, cell growth assay) PMID:12618370; 1 more
- sec62: sec62delta (deletion, microscopy) PMID:20473289; sec62delta (deletion, microscopy) PMID:23697806
- sec66: sec66delta (deletion, microscopy) PMID:20473289; sec66delta (deletion, microscopy) PMID:23697806
- sec71: sec71+ (wild_type, Overexpression, cell growth assay) PMID:21340088
- sec8: sec8-1 (partial_amino_acid_deletion, Not assayed or wild type, cell growth assay) PMID:21652630; sec8-1 (partial_amino_acid_deletion, Not assayed or wild type, microscopy) PMID:11854409; sec8delta (deletion, microscopy) PMID:20473289; 2 more
- sec9: sec9delta (deletion, microscopy) PMID:20473289; sec9delta (deletion, microscopy) PMID:23697806; sec9delta (deletion, cell growth assay) PMID:16272747; 1 more
- sed5: sed5delta (deletion, microscopy) PMID:20473289; sed5delta (deletion, microscopy) PMID:23697806
- sen15: sen15delta (deletion, microscopy) PMID:20473289; sen15delta (deletion, microscopy) PMID:23697806
- sen2: sen2delta (deletion, microscopy) PMID:20473289; sen2delta (deletion, microscopy) PMID:23697806
- sen34: sen34delta (deletion, microscopy) PMID:20473289; sen34delta (deletion, microscopy) PMID:23697806
- sen54: sen54delta (deletion, microscopy) PMID:20473289; sen54delta (deletion, microscopy) PMID:23697806
- sep1: sep1+ (wild_type, Overexpression, cell growth assay) PMID:15509866
- sfb3: sfb3delta (deletion, microscopy) PMID:20473289; sfb3delta (deletion, microscopy) PMID:23697806
- sfc1: sfc1delta (deletion, microscopy) PMID:20473289; sfc1delta (deletion, microscopy) PMID:23697806
- sfc2: sfc2delta (deletion, microscopy) PMID:20473289; sfc2delta (deletion, microscopy) PMID:23697806
- sfc3: sfc3delta (deletion, microscopy) PMID:20473289; sfc3delta (deletion, microscopy) PMID:23697806
- sfc6: sfc6delta (deletion, microscopy) PMID:20473289; sfc6delta (deletion, microscopy) PMID:23697806; sfc6delta (deletion, cell growth assay) PMID:10906331
- sfc7: sfc7delta (deletion, cell growth assay) PMID:20519959
- sfc9: sfc9delta (deletion, microscopy) PMID:20473289; sfc9delta (deletion, microscopy) PMID:23697806
- sfh1: sfh1delta (deletion, microscopy) PMID:14655046; sfh1delta (deletion, microscopy) PMID:20473289; sfh1delta (deletion, microscopy) PMID:23697806; 1 more
- sfi1: sfi1delta (deletion, microscopy) PMID:20473289; sfi1delta (deletion, microscopy) PMID:23697806
- sgd1: sgd1delta (deletion, microscopy) PMID:20473289; sgd1delta (deletion, microscopy) PMID:23697806
- sgp1: sgp1delta (deletion, microscopy) PMID:20473289; sgp1delta (deletion, microscopy) PMID:23697806
- sgt1: sgt1delta (deletion, microscopy) PMID:20473289; sgt1delta (deletion, microscopy) PMID:23697806; sgt1delta (deletion, cell growth assay) PMID:16408318
- shk1: shk1-deltaN276 (partial_amino_acid_deletion, Knockdown, cell growth assay) PMID:8846783; shk1delta (deletion, microscopy) PMID:20473289; shk1delta (deletion, microscopy) PMID:23697806; 3 more
- shq1: shq1delta (deletion, microscopy) PMID:20473289; shq1delta (deletion, microscopy) PMID:23697806
- shy1: shy1+ (wild_type, Overexpression, cell growth assay) PMID:21340088
- sid1: sid1delta (deletion, microscopy) PMID:20473289; sid1delta (deletion, microscopy) PMID:23697806; sid1delta (deletion, cell growth assay) PMID:10775265; 3 more
- sid2 (serine/threonine protein kinase (NDR family) Sid2): sid2-SB12 (unknown, Not assayed or wild type, cell growth assay) PMID:9649519; sid2delta (deletion, microscopy) PMID:20473289; sid2delta (deletion, microscopy) PMID:23697806; 1 more
- sid4: sid4-SA1 (amino_acid_mutation, Not assayed or wild type, cell growth assay) PMID:9649519; sid4delta (deletion, microscopy) PMID:20473289; sid4delta (deletion, microscopy) PMID:23697806
- sim4: sim4delta (deletion, microscopy) PMID:20473289; sim4delta (deletion, microscopy) PMID:23697806; sim4delta (deletion, cell growth assay) PMID:12719471
- skb15: skb15delta (deletion, microscopy) PMID:20473289; skb15delta (deletion, microscopy) PMID:23697806; skb15delta (deletion, cell growth assay) PMID:11389855; 1 more
- skp1: skp1delta (deletion, microscopy) PMID:20473289; skp1delta (deletion, microscopy) PMID:23697806
- sld3 (DNA replication pre-initiation complex subunit Sld3): sld3delta (deletion, microscopy) PMID:20473289; sld3delta (deletion, microscopy) PMID:23697806; sld3-10 (amino_acid_mutation, Not assayed or wild type, cell growth assay) PMID:12006645; 3 more
- sld5: sld5delta (deletion, microscopy) PMID:20473289; sld5delta (deletion, microscopy) PMID:23697806
- slm3: slm3delta (deletion, microscopy) PMID:20473289; slm3delta (deletion, microscopy) PMID:23697806
- slm5: slm5delta (deletion, microscopy) PMID:20473289; slm5delta (deletion, microscopy) PMID:23697806
- slm9 (histone H3.3-H4 chaperone, HIR complex WD repeat subunit Hip2): slm9delta (deletion, cell growth assay) PMID:33511417
- slp1: slp1+ (wild_type, Overexpression, cell growth assay) PMID:15791259; slp1delta (deletion, microscopy) PMID:20473289; slp1delta (deletion, microscopy) PMID:23697806
- slr1: slr1+ (wild_type, Overexpression, cell growth assay) PMID:21340088
- slu7: slu7delta (deletion, cell growth assay) PMID:20519959
- slx8 (SUMO-targeted ubiquitin-protein ligase E3 Slx8): slx8delta (deletion, microscopy) PMID:20473289; slx8delta (deletion, microscopy) PMID:23697806
- sly1: sly1delta (deletion, microscopy) PMID:20473289; sly1delta (deletion, microscopy) PMID:23697806
- smb1: smb1delta (deletion, microscopy) PMID:23697806
- smc5: smc5delta (deletion, microscopy) PMID:20473289; smc5delta (deletion, microscopy) PMID:23697806; smc5delta (deletion, cell growth assay) PMID:10747036
- smc6: smc6delta (deletion, microscopy) PMID:20473289; smc6delta (deletion, microscopy) PMID:23697806
- smd1: smd1delta (deletion, microscopy) PMID:20473289; smd1delta (deletion, microscopy) PMID:23697806
- smd2: smd2delta (deletion, microscopy) PMID:20473289; smd2delta (deletion, microscopy) PMID:23697806
- sme1: sme1delta (deletion, microscopy) PMID:20473289; sme1delta (deletion, microscopy) PMID:23697806
- smf1: smf1delta (deletion, microscopy) PMID:20473289; smf1delta (deletion, microscopy) PMID:23697806
- smg1: smg1delta (deletion, microscopy) PMID:20473289; smg1delta (deletion, microscopy) PMID:23697806
- smi1: smi1delta (deletion, microscopy) PMID:20473289; smi1delta (deletion, microscopy) PMID:23697806
- smn1: smn1delta (deletion, microscopy) PMID:20473289; smn1delta (deletion, microscopy) PMID:23697806; smn1delta (deletion, cell growth assay) PMID:10816558; 3 more
- smp3: smp3delta (deletion, microscopy) PMID:20473289; smp3delta (deletion, microscopy) PMID:23697806
- snd2: snd2delta (deletion, microscopy) PMID:20473289; snd2delta (deletion, microscopy) PMID:23697806
- snf21: snf21delta (deletion, microscopy) PMID:20473289; snf21delta (deletion, microscopy) PMID:23697806; snf21delta (deletion, cell growth assay) PMID:19168987; 1 more
- snu1: snu1-C7T (nucleotide_mutation, Not assayed or wild type, cell growth assay) PMID:1617727; snu1-A5U (nucleotide_mutation, Not assayed or wild type, cell growth assay) PMID:8665408; snu1-U3C,C6A (nucleotide_mutation, Not assayed or wild type, cell growth assay) PMID:8665408; 15 more
- snu13: snu13delta (deletion, microscopy) PMID:20473289; snu13delta (deletion, microscopy) PMID:23697806
- snu4: snu4-2 (partial_nucleotide_deletion, Not assayed or wild type, cell growth assay) PMID:1441744; snu4-6 (nucleotide_mutation, Not assayed or wild type, cell growth assay) PMID:1441744; prp13-1 (nucleotide_mutation, Not assayed or wild type, cell growth assay) PMID:20018856; 5 more
- snu66: snu66delta (deletion, microscopy) PMID:20473289; snu66delta (deletion, microscopy) PMID:23697806; snu66delta (deletion, cell growth assay) PMID:15620657
- sod1: sod1delta (deletion, cell growth assay) PMID:16299000; sod1delta (deletion, cell growth assay) PMID:27005325; sod1delta (deletion, cell growth assay) PMID:12359231; 1 more
- sof1: sof1delta (deletion, microscopy) PMID:20473289; sof1delta (deletion, microscopy) PMID:23697806
- sog2: sog2delta (deletion, microscopy) PMID:20473289; sog2delta (deletion, microscopy) PMID:23697806; sog2delta (deletion, cell growth assay) PMID:23649273
- spb1: spb1delta (deletion, microscopy) PMID:20473289; spb1delta (deletion, microscopy) PMID:23697806
- spb4: spb4delta (deletion, microscopy) PMID:20473289; spb4delta (deletion, microscopy) PMID:23697806
- spb70: spb70-U13 (unknown, Not assayed or wild type, cell growth assay) PMID:15314153; spb70-U01 (amino_acid_mutation, Not assayed or wild type, cell growth assay) PMID:15314153; spb70-U12 (amino_acid_mutation, Not assayed or wild type, cell growth assay) PMID:15314153; 8 more
- spc1: spc1delta (deletion, cell growth assay) PMID:25552606
- spc24: spc24delta (deletion, microscopy) PMID:20473289; spc24delta (deletion, microscopy) PMID:23697806
- spc25: spc25delta (deletion, microscopy) PMID:20473289; spc25delta (deletion, microscopy) PMID:23697806
- spc3: spc3delta (deletion, microscopy) PMID:20473289; spc3delta (deletion, microscopy) PMID:23697806
- spc7 (outer kinetochore KNL network protein, KNL-1 family member, blinkin, Spc7): spc7delta (deletion, microscopy) PMID:20473289; spc7delta (deletion, microscopy) PMID:23697806; spc7delta (deletion, cell growth assay) PMID:15371542; 4 more
- spf30: spf30delta (deletion, microscopy) PMID:20473289; spf30delta (deletion, microscopy) PMID:23697806
- spg1: spg1+ (wild_type, Overexpression, cell growth assay) PMID:21340088; sid3-SC1 (unknown, Not assayed or wild type, cell growth assay) PMID:9649519; sid3-SB5 (unknown, Not assayed or wild type, cell growth assay) PMID:9649519; 12 more
- spi1: spi1delta (deletion, microscopy) PMID:20473289; spi1delta (deletion, microscopy) PMID:23697806
- spo14: spo14delta (deletion, microscopy) PMID:20473289; spo14delta (deletion, microscopy) PMID:23697806; spo14delta (deletion, cell growth assay) PMID:12631727
- spo15 (mitotic and meiotic spindle pole body protein, gamma tubulin complex linker-related Spo15): spo15+ (wild_type, Overexpression, cell growth assay) PMID:21340088
- spo20: spo20-KC104 (amino_acid_mutation, Not assayed or wild type, microscopy) PMID:11294895; spo20-H6 (amino_acid_mutation, Not assayed or wild type, cell growth assay) PMID:15569158; spo20delta (deletion, microscopy) PMID:20473289
- spo7: spo7+ (wild_type, Overexpression, cell growth assay) PMID:21340088
- spo9: spo9-B261 (unknown, Not assayed or wild type, cell growth assay) PMID:17596513; spo9delta (deletion, cell growth assay) PMID:23145048; spo9delta (deletion, cell growth assay) PMID:17596513
- SPOM_SPAC10F6.14C (ABC1 kinase family protein): SPAC10F6.14c+ (wild_type, Overexpression, cell growth assay) PMID:21340088
- SPOM_SPAC10F6.17C: ptc5+ (wild_type, Overexpression, cell growth assay) PMID:21340088
- SPOM_SPAC18B11.11: SPAC18B11.11delta (deletion, microscopy) PMID:20473289; SPAC18B11.11delta (deletion, microscopy) PMID:23697806
- SPOM_SPAC1B9.03C: SPAC1B9.03cdelta (deletion, microscopy) PMID:20473289; SPAC1B9.03cdelta (deletion, microscopy) PMID:23697806
- SPOM_SPAC22E12.02: SPAC22E12.02delta (deletion, microscopy) PMID:20473289; SPAC22E12.02delta (deletion, microscopy) PMID:23697806
- SPOM_SPAC22H10.05C: SPAC22H10.05cdelta (deletion, microscopy) PMID:20473289; SPAC22H10.05cdelta (deletion, microscopy) PMID:23697806
- SPOM_SPAC24C9.09: SPAC24C9.09delta (deletion, microscopy) PMID:20473289; SPAC24C9.09delta (deletion, microscopy) PMID:23697806
- SPOM_SPAC29A4.06C: SPAC29A4.06cdelta (deletion, microscopy) PMID:20473289; SPAC29A4.06cdelta (deletion, microscopy) PMID:23697806
- SPOM_SPAC29E6.06C: SPAC29E6.06cdelta (deletion, microscopy) PMID:20473289; SPAC29E6.06cdelta (deletion, microscopy) PMID:23697806
- SPOM_SPAC2H10.01: SPAC2H10.01+ (wild_type, Overexpression, cell growth assay) PMID:21340088
- SPOM_SPAC30C2.03: SPAC30C2.03delta (deletion, microscopy) PMID:20473289; SPAC30C2.03delta (deletion, microscopy) PMID:23697806
- SPOM_SPAC31A2.10: SPAC31A2.10+ (wild_type, Overexpression, cell growth assay) PMID:21340088
- SPOM_SPAC3F10.12C: SPAC3F10.12c+ (wild_type, Overexpression, cell growth assay) PMID:21340088
- SPOM_SPAC3H5.11: SPAC3H5.11delta (deletion, microscopy) PMID:23697806
- SPOM_SPAC4G8.09: SPAC4G8.09delta (deletion, microscopy) PMID:20473289; SPAC4G8.09delta (deletion, microscopy) PMID:23697806
- SPOM_SPAC4H3.08: fox2delta (deletion, microscopy) PMID:20473289; fox2delta (deletion, microscopy) PMID:23697806
- SPOM_SPAC4H3.09 (type II fatty acid synthase subunit): SPAC4H3.09delta (deletion, microscopy) PMID:20473289; SPAC4H3.09delta (deletion, microscopy) PMID:23697806
- SPOM_SPAC630.12: ted2delta (deletion, microscopy) PMID:20473289; ted2delta (deletion, microscopy) PMID:23697806
- SPOM_SPAC6B12.13: SPAC6B12.13delta (deletion, microscopy) PMID:20473289; SPAC6B12.13delta (deletion, microscopy) PMID:23697806
- SPOM_SPAC806.02C: SPAC806.02cdelta (deletion, microscopy) PMID:20473289; SPAC806.02cdelta (deletion, microscopy) PMID:23697806
- SPOM_SPAC806.06C: SPAC806.06cdelta (deletion, microscopy) PMID:20473289; SPAC806.06cdelta (deletion, microscopy) PMID:23697806
- SPOM_SPAC8F11.04: SPAC8F11.04delta (deletion, microscopy) PMID:20473289; SPAC8F11.04delta (deletion, microscopy) PMID:23697806
- SPOM_SPAC9E9.06C: SPAC9E9.06cdelta (deletion, microscopy) PMID:20473289; SPAC9E9.06cdelta (deletion, microscopy) PMID:23697806
- SPOM_SPAPB17E12.09: SPAPB17E12.09delta (deletion, microscopy) PMID:20473289; SPAPB17E12.09delta (deletion, microscopy) PMID:23697806
- SPOM_SPAPB1E7.01C: SPAPB1E7.01cdelta (deletion, microscopy) PMID:20473289; SPAPB1E7.01cdelta (deletion, microscopy) PMID:23697806
- SPOM_SPAPB24D3.06C: SPAPB24D3.06cdelta (deletion, microscopy) PMID:20473289; SPAPB24D3.06cdelta (deletion, microscopy) PMID:23697806
- SPOM_SPBC1348.06C: SPBC1348.06cdelta (deletion, microscopy) PMID:20473289; SPBC1348.06cdelta (deletion, microscopy) PMID:23697806
- SPOM_SPBC13G1.05: emp65delta (deletion, microscopy) PMID:20473289; emp65delta (deletion, microscopy) PMID:23697806
- SPOM_SPBC15D4.11C (Mam33 family protein): mam3302delta (deletion, microscopy) PMID:20473289; mam3302delta (deletion, microscopy) PMID:23697806
- SPOM_SPBC16A3.17C: SPBC16A3.17c+ (wild_type, Overexpression, cell growth assay) PMID:21340088
- SPOM_SPBC1861.05: SPBC1861.05delta (deletion, microscopy) PMID:23697806
- SPOM_SPBC1A4.11C: SPBC1A4.11cdelta (deletion, microscopy) PMID:20473289; SPBC1A4.11cdelta (deletion, microscopy) PMID:23697806
- SPOM_SPBC24C6.03 (proline--tRNA (Pro) ligase): SPBC24C6.03delta (deletion, microscopy) PMID:20473289; SPBC24C6.03delta (deletion, microscopy) PMID:23697806
- SPOM_SPBC27B12.12C: SPBC27B12.12cdelta (deletion, microscopy) PMID:20473289; SPBC27B12.12cdelta (deletion, microscopy) PMID:23697806
- SPOM_SPBC3H7.04 (mitochondrial 37S ribosomal protein mS42): SPBC3H7.04delta (deletion, microscopy) PMID:20473289; SPBC3H7.04delta (deletion, microscopy) PMID:23697806
- SPOM_SPBC56F2.07C (ribosome biogenesis factor recycling AAA family ATPase): SPBC56F2.07cdelta (deletion, microscopy) PMID:20473289; SPBC56F2.07cdelta (deletion, microscopy) PMID:23697806
- SPOM_SPBC609.01: SPBC609.01delta (deletion, microscopy) PMID:20473289; SPBC609.01delta (deletion, microscopy) PMID:23697806
- SPOM_SPBC887.12: SPBC887.12delta (deletion, microscopy) PMID:20473289; SPBC887.12delta (deletion, microscopy) PMID:23697806
- SPOM_SPBC887.17: SPBC887.17delta (deletion, cell growth assay) PMID:15797925
- SPOM_SPBC9B6.11C (CCR4/nocturin family endoribonuclease): SPBC9B6.11c+ (wild_type, Overexpression, cell growth assay) PMID:21340088
- SPOM_SPBPB7E8.02: SPBPB7E8.02+ (wild_type, Overexpression, cell growth assay) PMID:21340088
- SPOM_SPCC1450.15: SPCC1450.15delta (deletion, microscopy) PMID:20473289; SPCC1450.15delta (deletion, microscopy) PMID:23697806
- SPOM_SPCC1620.06C: SPCC1620.06cdelta (deletion, microscopy) PMID:20473289; SPCC1620.06cdelta (deletion, microscopy) PMID:23697806
- SPOM_SPCC1672.01: SPCC1672.01delta (deletion, microscopy) PMID:20473289; SPCC1672.01delta (deletion, microscopy) PMID:23697806
- SPOM_SPCC1827.05C: SPCC1827.05cdelta (deletion, microscopy) PMID:20473289; SPCC1827.05cdelta (deletion, microscopy) PMID:23697806
- SPOM_SPCC576.06C (tyrosine--tRNA (Tyr) ligase): SPCC576.06cdelta (deletion, microscopy) PMID:20473289; SPCC576.06cdelta (deletion, microscopy) PMID:23697806
- SPOM_SPCC61.04C: yip1delta (deletion, microscopy) PMID:20473289; yip1delta (deletion, microscopy) PMID:23697806
- spp1: spp1-14 (unknown, Not assayed or wild type, cell growth assay) PMID:11160827; spp1delta (deletion, microscopy) PMID:20473289; spp1delta (deletion, microscopy) PMID:23697806; 3 more
- spp2: spp2-9 (unknown, Not assayed or wild type, cell growth assay) PMID:11027257; spp2delta (deletion, microscopy) PMID:20473289; spp2delta (deletion, microscopy) PMID:23697806; 2 more
- spp41: spp41delta (deletion, microscopy) PMID:20473289; spp41delta (deletion, microscopy) PMID:23697806
- spp42: spp42delta (deletion, microscopy) PMID:20473289; spp42delta (deletion, microscopy) PMID:23697806
- spt16: spt16delta (deletion, microscopy) PMID:20473289; spt16delta (deletion, microscopy) PMID:23697806
- spt5: spt5delta (deletion, microscopy) PMID:20473289; spt5delta (deletion, microscopy) PMID:23697806; spt5delta (deletion, cell growth assay) PMID:11893740
- sqt1 (ribosome biogenesis protein Sqt1): sqt1delta (deletion, microscopy) PMID:20473289; sqt1delta (deletion, microscopy) PMID:23697806
- srb4: srb4delta (deletion, microscopy) PMID:20473289; srb4delta (deletion, microscopy) PMID:23697806
- srb6 (mediator complex subunit Med22): srb6delta (deletion, microscopy) PMID:20473289; srb6delta (deletion, microscopy) PMID:23697806
- srb7: srb7delta (deletion, microscopy) PMID:20473289; srb7delta (deletion, microscopy) PMID:23697806
- sre2 (membrane-tethered transcription factor): sre2+ (wild_type, Overexpression, cell growth assay) PMID:21340088
- srk1: srk1+ (wild_type, Overexpression, cell growth assay) PMID:15629716
- srp1: srp1-RBD (partial_amino_acid_deletion, Overexpression, cell growth assay) PMID:9421507
- srp101: srp101delta (deletion, microscopy) PMID:20473289; srp101delta (deletion, microscopy) PMID:23697806
- srp102: srp102delta (deletion, microscopy) PMID:20473289; srp102delta (deletion, microscopy) PMID:23697806
- srp2: srp2delta (deletion, microscopy) PMID:20473289; srp2delta (deletion, microscopy) PMID:23697806
- srp21: srp21delta (deletion, microscopy) PMID:20473289; srp21delta (deletion, microscopy) PMID:23697806
- srp54: srp54::LEU2 (disruption, cell growth assay) PMID:7969124; srp54-R8A,R9A (amino_acid_mutation, Not assayed or wild type, cell growth assay) PMID:10079327; srp54-R194Q (amino_acid_mutation, Not assayed or wild type, cell growth assay) PMID:7969124; 23 more
- srp68: srp68delta (deletion, cell growth assay) PMID:20519959
- srp7: srp7-G159U,A162C (nucleotide_mutation, Not assayed or wild type, cell growth assay) PMID:8390662; srp7-G160T (nucleotide_mutation, Not assayed or wild type, cell growth assay) PMID:2657742; srp7-G159C,C164A (nucleotide_mutation, Not assayed or wild type, cell growth assay) PMID:8390662; 27 more
- srp72: srp72delta (deletion, microscopy) PMID:20473289; srp72delta (deletion, microscopy) PMID:23697806
- srs1: srs1delta (deletion, microscopy) PMID:20473289; srs1delta (deletion, microscopy) PMID:23697806
- srs2: srs2+ (wild_type, Overexpression, cell growth assay) PMID:21340088
- srw1: srw1+ (wild_type, Overexpression, cell growth assay) PMID:9571240
- ssa2: ssa2delta (deletion, microscopy) PMID:23697806
- ssb1: ssb1-K45E,R46E (amino_acid_mutation, Not assayed or wild type, cell growth assay) PMID:37200372; ssb1delta (deletion, microscopy) PMID:20473289; ssb1delta (deletion, microscopy) PMID:23697806; 2 more
- ssb2: ssb2delta (deletion, microscopy) PMID:20473289; ssb2delta (deletion, microscopy) PMID:23697806
- ssc1: ssc1+ (wild_type, Overexpression, cell growth assay) PMID:21340088; ssc1delta (deletion, microscopy) PMID:20473289; ssc1delta (deletion, microscopy) PMID:23697806
- ssl1: ssl1delta (deletion, microscopy) PMID:23697806
- ssl3: ssl3delta (deletion, microscopy) PMID:20473289; ssl3delta (deletion, microscopy) PMID:23697806; ssl3delta (deletion, cell growth assay) PMID:31895039
- ssn6: ssn6delta (deletion, cell growth assay) PMID:17101775
- ssp1: ssp1-11 (unknown, Not assayed or wild type, cell growth assay) PMID:7628434; ssp1-068 (unknown, Not assayed or wild type, cell growth assay) PMID:7628434; ssp1delta (deletion, cell growth assay) PMID:7628434
- ssr1: ssr1delta (deletion, microscopy) PMID:20473289; ssr1delta (deletion, microscopy) PMID:23697806; ssr1delta (deletion, cell growth assay) PMID:18622392
- ssr2: ssr2delta (deletion, microscopy) PMID:20473289; ssr2delta (deletion, microscopy) PMID:23697806; ssr2delta (deletion, cell growth assay) PMID:18622392
- ssr3: ssr3delta (deletion, cell growth assay) PMID:18622392
- ssr4: ssr4delta (deletion, cell growth assay) PMID:18622392
- sss1 (translocon gamma subunit Sss1): sss1delta (deletion, microscopy) PMID:20473289; sss1delta (deletion, microscopy) PMID:23697806
- ste11: ste11delta (deletion, microscopy) PMID:23697806
- stn1: stn1delta (deletion, microscopy) PMID:20473289; stn1delta (deletion, microscopy) PMID:23697806
- stt3: stt3delta (deletion, microscopy) PMID:20473289; stt3delta (deletion, microscopy) PMID:23697806; stt3delta (deletion, cell growth assay) PMID:12618370
- stt4: stt4delta (deletion, cell growth assay) PMID:28784611
- sua5: sua5delta (deletion, microscopy) PMID:20473289; sua5delta (deletion, microscopy) PMID:23697806
- sua7: sua7delta (deletion, microscopy) PMID:20473289; sua7delta (deletion, microscopy) PMID:23697806
- suc1: suc1::ura4+ (disruption, Not assayed or wild type, cell growth assay) PMID:16453733; suc1delta (deletion, microscopy) PMID:20473289; suc1delta (deletion, microscopy) PMID:23697806
- suc22: suc22::ura4+ (disruption, Null, cell growth assay) PMID:8479429; suc22delta (deletion, microscopy) PMID:20473289; suc22delta (deletion, microscopy) PMID:23697806
- sui1: sui1delta (deletion, microscopy) PMID:20473289; sui1delta (deletion, microscopy) PMID:23697806
- sum1: sum1delta (deletion, microscopy) PMID:20473289; sum1delta (deletion, microscopy) PMID:23697806; sum1+ (wild_type, Knockdown, cell growth assay) PMID:9560390
- sum2: sum2+ (wild_type, Overexpression, cell growth assay) PMID:21340088; sum2+ (wild_type, Overexpression, cell growth assay) PMID:9832516
- sum3: sum3delta (deletion, microscopy) PMID:20473289; sum3delta (deletion, microscopy) PMID:23697806
- sup35: sup35delta (deletion, microscopy) PMID:20473289; sup35delta (deletion, microscopy) PMID:23697806
- swc4 (Swr1 complex/NuA4 histone acetyltransferase complex subunit Swc4): swc4delta (deletion, microscopy) PMID:20473289; swc4delta (deletion, microscopy) PMID:23697806
- swf1: swf1delta (deletion, microscopy) PMID:20473289; swf1delta (deletion, microscopy) PMID:23697806
- swp1: swp1delta (deletion, microscopy) PMID:20473289; swp1delta (deletion, microscopy) PMID:23697806

Phenotype: inviable vegetative cell population
A cell population phenotype in which all cells in the population are inviable in the vegetative growth phase of the life cycle.
Identifier: FYPO:0002061
Synonyms: inviable cell population during vegetative growth; lethal in vegetative cell population
Parent terms: is a inviable cell population
